Organism: Rattus norvegicus
Source: Rat Genome Database, Mammalian Phenotype annotations

Genes whose perturbation gives this phenotype (1):
- Bckdk (branched chain ketoacid dehydrogenase kinase): PMID:27472223

Phenotype: abnormal foot pad morphology
any structural anomaly of the body of fat on the foot
Identifier: MP:0000574
Parent terms: is a abnormal autopod morphology
